Organism: Xenopus tropicalis
Source: Alliance of Genome Resources disease annotations
Evidence codes: IEA electronic annotation

Associated genes (7):
- mmp9.2 (matrix metallopeptidase 9 gene 2): marker via orthology, IEA based on MMP9 (Hsa)
- cxcl2 (C-X-C motif chemokine ligand 2): implicated via orthology, IEA based on CXCL8 (Hsa)
- cxcl8a (C-X-C motif chemokine ligand 8a gene 1): implicated via orthology, IEA based on CXCL8 (Hsa)
- e2f1 (E2F transcription factor 1): marker via orthology, IEA based on E2F1 (Hsa)
- becn1 (beclin 1, autophagy related): marker via orthology, IEA based on BECN1 (Hsa)
- cxcl8b.2 (C-X-C motif chemokine ligand 8b gene 2): implicated via orthology, IEA based on CXCL8 (Hsa)
- cxcl8a.2 (C-X-C motif chemokine ligand 8a gene 2): implicated via orthology, IEA based on CXCL8 (Hsa)

Further genes annotated to more specific terms (16):
- traf3 (TNF receptor associated factor 3)
- ifnl3 (interferon lambda 3 gene 1)
- tyrobp (transmembrane immune signaling adaptor TYROBP)
- LOC101734074 (interferon lambda-3)
- LOC101734966 (interferon lambda-3)
- rfc1 (replication factor C subunit 1)
- ifnl3.4 (interferon lambda 3 gene 4)
- ace (angiotensin I converting enzyme)
- xilr2 (Ig-like receptor 2)
- cd40 (CD40 molecule, TNF receptor superfamily member 5)
- LOC100329164 (interferon lambda3)
- ccr2 (chemokine (C-C motif) receptor 2)
- nefl (neurofilament light chain)
- LOC100494223 (protein S100-B)
- cd40lg (CD40 ligand (TNF superfamily, member 5, hyper-IgM syndrome))
- xilr1 (Ig-like receptor 1)

Disease: viral encephalitis
An encephalitis that involves inflammation of the brain caused by viral infection.
Identifier: DOID:646
Synonyms: epidemic encephalitides; epidemic encephalitis; viral infectious encephalomyelitis
Parent terms: is a Central Nervous System Viral Diseases; is a Infectious Encephalitis
Child terms with annotated genes: progressive multifocal leukoencephalopathy (1); subacute sclerosing panencephalitis (7); Herpes Simplex Encephalitis (1); Arbovirus Encephalitis (7)
